Compound: ENOXIMONE
Species: Homo sapiens
Database: Probes & Drugs

Targets (18):
- PDE4A (phosphodiesterase 4A): biochemical pActivity 5.42
- CYP1A2 (cytochrome P450 family 1 subfamily A member 2): biochemical pActivity 4.8
- PDE4B (phosphodiesterase 4B): biochemical pActivity 5.42
- PDE4C (phosphodiesterase 4C): biochemical pActivity 5.42
- CHRM1 (cholinergic receptor muscarinic 1): biochemical pActivity 4.9
- CYP3A4 (cytochrome P450 family 3 subfamily A member 4): biochemical pActivity 5.3
- HPGD (15-hydroxyprostaglandin dehydrogenase): biochemical pActivity 4.95
- HSD17B10 (hydroxysteroid 17-beta dehydrogenase 10): biochemical pActivity 4.95
- PMP22 (peripheral myelin protein 22): biochemical pActivity 4.07
- BLM (BLM RecQ like helicase): biochemical pActivity 8.89
- NFKB1 (nuclear factor kappa B subunit 1): biochemical pActivity 6.1
- PDE4D (phosphodiesterase 4D): biochemical pActivity 5.42
- TSHR (thyroid stimulating hormone receptor): biochemical pActivity 5.5
- PDE3A (phosphodiesterase 3A): inhibitor; biochemical pActivity 5.42
- NPSR1 (neuropeptide S receptor 1): biochemical pActivity 4.5
- PDE3B (phosphodiesterase 3B): inhibitor; biochemical pActivity 4.85; drug target
- ATM (ATM serine/threonine kinase): biochemical pActivity 4.4
- ALOX15 (arachidonate 15-lipoxygenase): biochemical pActivity 4.9
